cellular response to ethanol
Saccharomyces cerevisiae S288C, Gene Ontology annotations

Any process that results in a change in state or activity of a cell (in terms of movement, secretion, enzyme production, gene expression, etc.) as a result of an ethanol stimulus.

Identifier: GO:0071361
Parent terms: is a response to ethanol; is a cellular response to alcohol
Aspect: biological process
Evidence codes: IDA direct assay; IGI genetic interaction; IMP mutant phenotype

Genes annotated directly (5):
- ADR1 (DNA-binding transcription factor ADR1): involved in, IMP PMID:1355328; IMP PMID:8358828
- MSN2 (stress-responsive transcriptional activator MSN2): involved in, IGI with MSN4 PMID:8641288
- MSN4 (stress-responsive transcriptional activator MSN4): involved in, IGI with MSN2 PMID:8641288
- UFD2 (ubiquitin-ubiquitin ligase UFD2): involved in, IDA PMID:10089879
- ZNF1 (DNA-binding domain containing protein): involved in, IMP PMID:25673751
